Disease: methylmalonic aciduria and homocystinuria type cblD
Species: Homo sapiens
Database: Alliance of Genome Resources disease annotations
Description: A methylmalonic aciduria that is characterized by combined homocystinuria and methylmalonic aciduria and deficiency of MCM and MS activities.
Identifier: DOID:0050716
Synonyms: cobalamin D deficiency; MAHCD; methylmalonic acidemia and homocystinuria, CblD type; METHYLMALONIC ACIDEMIA, cblH TYPE, formerly; METHYLMALONIC ACIDEMIA WITH HOMOCYSTINURIA CBLD; METHYLMALONIC ACIDURIA, cblH TYPE, formerly
Parent terms: is a Methylmalonic Aciduria and Homocystinuria
Evidence codes: IAGP association of genotype and phenotype

Associated genes (1):
- MMADHC (metabolism of cobalamin associated D): implicated, IAGP
